Organism: Homo sapiens
Source: ChIP-Atlas target genes
Method: ChIP-seq peaks within 1 kb of the transcription start site, averaged over public experiments; at most 1,000 genes are listed

Genes ranked by mean peak score (1000):
WASHC2C, LAMP1, SUMF1, NUP214, COMMD4, EIF2D, SLC39A13, RTF2, VPS33A, TOP3B, CCAR2, SSNA1, ANAPC2, NUF2, EMC4, UBE4A, BLOC1S1, COMMD9, WASHC2A, SMG7, MAGOH, ZNF721, PIGG, GPATCH3, WASHC5,
NSMCE2, GATB, LARS2, VMA12, POLDIP2, NDUFS3, KBTBD4, TMEM208, FBXL9P, NOC4L, DDX51, SSBP1, GTF2H3, EIF2B1, DCP1A, FANCD2, HEXA, MUL1, CWC25, TACO1, CFAP410, MTIF2, SNRPB2, TRIP4, SMG8,
VPS50, HEPACAM2, SNRPC, RPS7, RBM42, MRPS18C, HELQ, FCF1, AREL1, TRIAP1, VAC14, WWP2, SMU1, NEURL2, CTSA, SPNS1, ALKBH3, LDAH, AAR2, POLR2J3, IDH3B, GRN, FAM149B1, ECD, WDR24,
SNRPE, STX18, CCDC59, STX16, TMEM230, TFIP11, ATG7, KCTD5, ABT1, NAGPA, NUP107, TMEM222, ZNF23, MTERF1, RUVBL1, TRMT61B, PRPF6, MED23, TSN, RMND1, DCPH1, TSR3, GNPTG, GBA1, GPS2,
ZMPSTE24, COPS8, TRMO, GTPBP10, TBL3, CWF19L1, DHDDS, POLR3F, DZANK1, OAZ3, MRPL9, ZFPL1, CDCA5, KLHL12, SAP30BP, RECQL5, NUP155, AP1G1, DMAP1, MTX1, ZNF268, EFTUD2, DNAAF19, TSLIG2, FBXW2,
C8orf33, ZC3HC1, SF3A3, RLF, SRSF11, LRRC40, COMMD1, CCT4, COX16, TEFM, ERCC5, POLR2K, EDC3, MRPL44, PSME3, ZNF501, INTS12, GSTCD, ISY1-RAB43, ISY1, UQCC1, CMTR1, SNF8, CDK5RAP1, TRMT1,
MRPL21, IGHMBP2, MRPL45, ZNF426, NPAS4, NGDN, NMNAT1, LZIC, EIF1AD, BANF1, RPL37, ATG14, OPA1, POLR1H, GTF3C3, ADPRHL1, CDKL3, MRPS31, ALG1, MRPL40, HIRA, TAF11, TRMT2A, RANBP1, SUPT7L,
SLC4A1AP, PABPN1, EIF3F, KLHL20, ADPRS, ZKSCAN4, C1D, SF3B6, FAM228B, KRR1, ALG10B, NOL10, TMEM248, UROD, HECTD3, DUS2, DDX28, AP5Z1, LAS1L, MMUT, CENPQ, TTC4, MRPL27, EME1, TFPT,
PRPF31, FRA10AC1, DYNLT2, ERMARD, PPIL4, NME1-NME2, NME1, TTC14, ADPGK, AQR, CLPTM1L, LAMTOR3, WDR36, MED6, KAT5, IPO11, YIPF4, MTMR9, VTA1, USP30, NMBR, CCZ1B, USPL1, RBM19, HMGB1,
DNTTIP2, ALG10, BOD1L1, UQCC4, RNASEH1, ZNF26, WFDC3, DNTTIP1, DDX19A, TRMT44, ACOX3, RIMOC1, YJU2, MCOLN1, BRMS1, SF3B5, BRF2, MTHFSD, FAM120B, DNAJB12, RPS14, COMMD2, MRPS15, TMEM203, NDOR1,
RPL31, ZSCAN25, GTF2H2, HNRNPA1L2, RPS20, MFAP3, FAM114A2, GTF2H2C_2, GTF2H2C, TPRKB, PPT1, MRPL16, GFM1, FBXW9, LTN1, TOMM22, ZNF165, VPS11, MFSD1, NUFIP1, GPALPP1, MRPL3, RPL38, WDR11, SLC71A2,
TRUB2, COQ4, SKIC2, NELFE, URM1, PDCD7, ZCCHC4, C12orf43, WDR53, FBXO45, RANBP2, ZNF830, CCT6B, BMS1, NAF1, SCNM1, LYSMD1, ATP6V1H, SLC25A26, TOMM6, KLHDC4, MRPL39, MRPS10, SDHAF3, ERCC3,
ZC3H18, CDK11A, TRMT6, PGBD4, MCM8, EMC7, RNF166, CTU2, RBSN, NAT10, IQSEC3, ARHGEF7, PSMB7, WDR83OS, WDR83, TMEM128, RPL6, PTPN11, ATG16L1, NPHP1, PPIG, POMZP3, SUPV3L1, SEC13, MAPKAPK5,
ZC3H3, LLPH, ZSCAN12, LMAN2, KDM4D, CWC15, FASTKD4, ECSIT, VPS25, EXOSC9, SLC35F5, CCDC43, SNRNP200, C6orf89, DDX18, ATP6V0D1, ITGB3BP, EFCAB7, NOP16, HIGD2A, OXNAD1, DPH3, ERAL1, UGGT1, RNPS1,
SPTLC1, RARS1, WDR70, MRPL53, DDX49, COPE, PPIL2, RRP15, RPL29, ZNF507, SLC25A53, POLR2C, XKR7, RBM28, MITD1, SMN2, SMN1, SLC61A1, SLC71A3P, ZGPAT, ARFRP1, CACTIN, ERLIN2, GALK2, FAF1,
RPTOR, MRM3, GLOD4, MRPL4, GOLGA3, RBBP5, DNAJC11, PPAN-P2RY11, PPAN, XAB2, PEX12, LSM5, AURKAIP1, PSMF1, MRPL20, MRPL55, GHITM, REXO4, ZBTB6, ZNF408, ARHGAP1, SMIM26, ZFYVE26, PAK1IP1, C6orf52,
SPTY2D1, TMCO1, AP3S2, NSUN5, STEEP1, IPO4, EIF2B5, DUS1L, ATG5, AP2B1, MARCHF8, NOL8, CENPP, EXOSC3, TBP, PSMB1, NDUFAF1, LSM2, DCAF10, LAMTOR5, MED15, AGK, MRPL10, LRRC46, MAP3K7,
ARB2A, CDK11B, MIA3, HARS2, HARS1, ZAR1L, BRCA2, TSFM, UBR4, KLHL7, SNAPC5, CLCN7, SDHD, TIGD6, HMGXB3, QTRT1, MAGOHB, UTP25, RPL23, ZNG1B, NSA2, GFM2, SSU72, ZNF668, ZNF646,
ZBTB45, C17orf75, RAD54L2, COQ7, UMPS, SNAP47, JMJD4, PRPF18, ZSCAN30, ZSCAN9, USP20, SENP1, PFKM, C9orf78, SLC35E1, PPIL1, SIKE1, CPPED1, NDUFA10, STOML2, CDKAL1, FAM135A, PURB, LTV1, AOPEP,
PLEKHM3, WDR4, NDUFB6, FDXACB1, CFAP68, RPS3A, NOL7, UTP20, ZNF576, IRGQ, MFF, HEATR1, ATP6V1C1, RBM45, NRAS, ZNF846, RBM48, PEX1, PEX3, ADAT2, BECN1, SCRN3, CIRSR, RANBP6, PUM3,
SLC7A6OS, PRMT7, ZNF791, ZNF490, SRFBP1, MRPS23, KDM5A, CCDC77, DDX21, DPY19L4, RPL27, SNRPB, MED24, COPS7B, POLR2J, VCPKMT, TUFM, SH2B1, DPP9, NDUFB7, POLR2M, PRR3, GNL1, PPWD1, CENPK,
TTC1, SLC35A3, TRMT10C, NUP133, TUBGCP6, UNC50, COA5, VPS4B, NFX1, FNDC3A, STYXL1, ANKRD40, BRAP, ACAD10, ZNF805, PPP1R11, TIMM23, SDR39U1, TMEM101, CSTPP1, RRN3, CHMP4A, ATXN1L, SEC14L1, NOL12,
ZNF2, SRPRA, ZNF205, PSMB2, RPS28, NDUFA7, SNIP1, TUBGCP3, LRRC47, TVP23B, LRRC59, UQCC6, ING4, RRP1B, HSF2BP, THOC1, NCBP2AS2, NCBP2, MCAT, TPP1, VPS33B, TUT1, MTX2, RNF6, STK16,
GLB1L, KIF15, KIAA1143, MCRS1, PGS1, PIGO, ZNF778, ATAD3B, NDUFV1, PGGT1B, DDX1, TYK2, YIPF2, TIMM29, RFT1, BRCA1, PLD3, INTS1, C19orf47, MRPL2, KLC4, GUF1, TRAK2, STRADB, WHR1,
DXO, NDUFAB1, ZFAND2A, LSG1, GOSR1, ROMO1, NFS1, BCL2L2-PABPN1, BCL2L2, TRMU, RPL26L1, RAD50, SRRT, TRDMT1, VIRMA, TMEM9B, TOX4, RAB2B, HUS1, MICU2, PINX1, MAP3K13, THUMPD1, MKS1, UBXN6,
GPN1, CCDC121, METTL6, EAF1, TAF13, SCP2, ENDOV, SELENOH, MTOR, C18orf21, CHMP1B, VPS41, RAB5IF, SLC38A7, USP16, EIF3D, NUP42, RPP14, HTD2, TBCK, AIMP1, UBL5, STAM2, EIF3G, ERCC4,
NOP9, DHRS1, GOSR2, CBLL1, OSBPL7, PARL, SCFD2, HPS5, GTF2H1, DDOST, CSTF1, AURKA, MRPL33, E2F4, MTFR2, UTP3, PSMD7, NR1H2, MDN1, SETDB1, DRG2, SFSWAP, RPS6KB2, RTEL1, ZNG1A,
RPS21, ARL8B, MED9, STK4, METTL14, CLK3, SART1, PPP2R3B, CCDC174, SEC22B, COPS2, HAUS5, ZMAT2, ANKRD17, TMEM242, ACAD9, NUP153, YKT6, LRRC57, HAUS2, TAMM41, TIGD1, EIF4E2, AASDH, COPS9,
CACYBP, HAGH, FAHD1, ZNF622, ZNHIT6, AARS2, EDF1, DIS3L2, RAD51AP1, FERRY3, TSR1, SGSM2, SNRPF, TM2D1, TAF1C, PPIH, PARG, CRBN, DNAJC24, DCDC1, ADAR, TOP3A, SMCR8, ACBD3, ZER1,
SLC9B1, LTO1, SPRYD4, STMP1, SMG5, RTN4IP1, QRSL1, EXOC2, TTI1, RPRD1B, TBC1D19, PHB2, TSSK6, NDUFA13, MRPL58, MRPS16, MRPS17, SLC35B1, ZNG1E, ZNG1C, DOHH, UTP15, NDUFA2, IK, ANKRA2,
RFXANK, BORCS8, GRPEL2, WDR75, BRIX1, PSMC1, MRPS33, ZNF579, TBC1D22A, ZC3H13, TRUB1, RAE1, PRMT3, MTBP, MRPL13, TMEM41A, IFT56, SF3B4, UBQLN1, CLN3, CHFR, SKIC8, TMEM237, DHX40, SLC33A1,
SECISBP2L, PSMD12, SECISBP2, ATP6V1G1, CCDC137, SAAL1, FYRD1, XPNPEP3, ST13, GAN, SCFD1, NUDT5, CDC123, EPRS1, APTX, HSPBP1, RBM22, DDX46, TPR, SLIRP, ODR4, ALKBH1, TSG101, USP42, PHF7,
BAP1, SAR1B, PMPCB, PARPBP, NUP37, CTNNBL1, MRPL12, SNRPD1, THADA, ATP5MC3, ARPC3, MINDY3, CDADC1, DCTN6, BLOC1S5, ZCCHC9, IPPK, SLC24A1, INTS14, EXOC1, INO80C, ZNF621, VPS72, KRIT1, ANKIB1,
AGGF1, ZC3H10, ATP5MJ, MRPS21, MED4, ZNG1F, NOL11, RINT1, NECAP2, COG2, METTL2B, SLX9, RPL34, TTF1, TRAF6, RAG1, GARS1, DPH7, ZNF304, PDCD2, ZNF596, TMEM126A, POLR1F, MED10, ZNF461,
RPL24, DHX8, DUS4L-BCAP29, DUS4L, COG5, FAM204A, SLC30A6, BNIP1, SRP68, METTL18, FIRRM, ZNF561, YBEY, MCM3AP, PALB2, DCTN5, PNPT1, STAU1, DDX27, PPIL3, NIF3L1, ZNF460, PIGBOS1, PIGB, DNAJC14,
GET3, APMAP, TAF2, CAAP1, SURF6, NDUFAF5, ESF1, VPS39, NUBP1, NDUFB3, HYCC2, SPHK2, RPL18, PWP1, R3HCC1, RAD18, FBXL18, MANBAL, SUPT16H, PHF5A, ACO2, NDUFA9, AKAP3, SEC11A, SCAND1,
UBOX5, FASTKD5, SMPD4, MZT2B, ATRIP, PCNP, UTP23, PPIP5K2, GIN1, PCOTH, MIPEP, XRCC5, ERLEC1, ASB3, MECR, MED20, BYSL, KLHL18, KIF9, TSSC4, FKTN, HIKESHI, PSMA6, MED18, ZBED8L,
ZNRD2, CIAO3, C19orf53, FDXR, NUDCD3, LYRM4, FARS2, CYB561D1, N4BP1, DPP8, SGO2, ZNF212, TTPAL, CCNT1, IQCC, RBM8A, BLTP1, SAMM50, HINT3, CUL9, TOMM7, SEM1, C2orf42, GEMIN7, RPIA,
DNAJC2, NUP54, DHX33, ZMYND12, PPCS, CCDC30, POT1, LIN52, ALDH6A1, RABL2B, EXD2, CHCHD2, SCO1, ADPRM, FDX2, ZCRB1, PPHLN1, LAMTOR1, INTS4, FRG1, RABGGTA, NDUFS7, RPUSD2, RNF220, TRMT5,
SLC38A6, VPS53, METTL2A, COPS7A, PEF1, SMIM12, LANCL2, RWDD1, RAD9A, NCAPH2, LMF2, EMC8, COX4I1, EDC4, PSMD6, SLC9A8, SRRD, HPS4, GPATCH4, COX7A2, ZNF79, ANAPC10, ABCE1, MRPS14, PRADC1

Factor: PHF20 (PHD finger protein 20)
